Organism: Homo sapiens
Source: Enrichr library Rare Diseases AutoRIF ARCHS4 Predictions
Set type: genes associated with a disease
Resource: https://amp.pharm.mssm.edu/geneshot/

Genes (200):
LRP1, CLDN23, ATP8B1, ENTPD5, POR, G6PC1, ANPEP, B3GNT3, PCK1, ECHDC2, GNG12, FNDC3B, HGD, ALDH2, FCGBP, MGAT4B, HKDC1, SELENOP, ACSL5, SLC23A1, A2M, MST1L, SNX33, CFI, CYP4F2,
ITIH3, CFB, SERPINA1, TMEM63B, ACADVL, SH3D19, NHERF4, CYP2C18, HNMT, SDF4, SLC12A4, ENPEP, INF2, PROC, PLXNB2, HSD11B2, VIL1, MYO1C, CYP2J2, MLXIPL, TRIP10, EPCAM, USH1C, LMO7, SLC2A2,
TGOLN2, PBLD, NR1H4, TNS3, MTTP, CDHR5, SDCBP2, TSPAN8, A1CF, PPARD, TPCN1, C1orf115, ARHGEF11, MYO1A, CREB3L3, TNS2, C1R, C1S, SLC67A1, AKR7A3, AMN, SH3PXD2A, C4A, PCK2, TMT1A,
TMEM37, ERBB3, CDKN2B, H6PD, RRBP1, CYP4F12, MYO1D, GBA3, MYH14, GJB1, CHMP4B, CD151, SERPINF2, EPS8L2, PXDC1, LAMB2, TMEM54, CAPN5, ATP1A1, ACOX1, EPAS1, CES2, MVP, C3, OTC,
GUCY2C, SLC39A7, AMBP, APOH, RP11-903H12.5, TJP2, SEMA4G, TMBIM1, ALDOB, FMO5, BCL2L2, XPNPEP2, CDHR2, SEC16B, PLCB3, SERPINF1, EPS8L3, PRAP1, SLC5A1, RNF128, MEP1A, DGAT1, KIF1C, UGT2A3, CDC42BPB,
SLC6A19, LGALS4, MOGAT2, PTPRH, NBL1, NR1I2, CLCA1, NAGLU, HNF4A, PLD1, FGL1, LAMP1, SLC5A9, MST1, ARHGEF10L, MYO5B, PRR15L, SERPIND1, UGT2B7, SNX9, TM4SF5, ZSWIM8, LRP5, MUC13, DPP4,
AOC1, CYBRD1, CAST, CDH17, SLC39A14, TF, GNS, PLS1, CCL15-CCL14, SERINC2, NID1, HDLBP, CEP170B, SORBS3, ADH1C, LGALS3BP, C2, SLC39A5, ST14, EPHX1, AGPAT3, MISP, GPX2, NFE2L1, IL13RA1,
SPSB1, CTNND1, SGMS2, TP53INP2, ATRN, TMEM176A, KHK, SLC13A2, OAF, MAOA, ACE2, SLC17A4, GNA11, SMPDL3A, ASGR2, NUCB1, CLRN3, F2, HPN, DPEP1, TMEM127, FABP1, ENTPD8, ALDH4A1, P4HB

Gene list: Pseudoaldosteronism
